GO term: histone H3K79 methyltransferase activity
Species: Canis lupus familiaris
Database: Gene Ontology annotations
Description: Catalysis of the reaction: S-adenosyl-L-methionine + histone H3 L-lysine (position 79) = S-adenosyl-L-homocysteine + histone H3 N6-methyl-L-lysine (position 79). This reaction is the addition of a methyl group to the lysine residue at position 79 of the histone H3 protein.
Identifier: GO:0031151
Synonyms: histone H3K79 methylase activity; histone lysine N-methyltransferase activity (H3-K79 specific); histone methylase activity (H3-K79 specific); histone methyltransferase activity (H3-K79 specific); histone-H3K79 methyltransferase activity
Parent terms: is a protein-lysine N-methyltransferase activity; is a histone H3 methyltransferase activity
Child terms with annotated genes: histone H3K79 trimethyltransferase activity (1)
Aspect: molecular function
Evidence codes: IBA biological aspect of ancestor; IEA electronic annotation

Genes annotated directly (1):
- DOT1L (DOT1 like histone lysine methyltransferase): enables, IEA; IBA
